Organism: Candida parapsilosis CDC317
Source: Gene Ontology annotations
Aspect: biological process
Evidence codes: IEA electronic annotation

Genes annotated directly: acts upstream of or within, IEA (4):
CPAR2_301160 ATG1 CPAR2_401830 CPAR2_503020

Further genes annotated to more specific terms (6):
ASC1, GCN1, GCN2, IRE1, PTC6, TOR1

GO term: regulation of autophagy
Any process that modulates the frequency, rate or extent of autophagy. Autophagy is the process in which cells digest parts of their own cytoplasm.
Identifier: GO:0010506
Parent terms: is a regulation of catabolic process
Regulates: regulates autophagy
Child terms with annotated genes: negative regulation of autophagy (1); positive regulation of autophagy (5); regulation of macroautophagy (3)
